CHD1_MEL cell line_mm9_1
Mus musculus (genes given as human orthologs), Harmonizome dataset ENCODE Transcription Factor Binding Site Profiles

Set type: transcription factor binding site profile
Association: gene-transcription factor binding site profile associations by binding of transcription factor near transcription start site of gene in cell line
Measurement: transcription factor DNA-binding by ChIP-seq

Genes (554):
AAGAB, ABHD16A, ACER3, ADAM10, ADAMTS3, ADCY6, AFF1, AFF3, AGO2, AKIRIN1, AKT1S1, AKT2, ALDH4A1, ALDOA, AMFR, AMMECR1, ANKMY2, ANKRD12, ANKRD13A, ANKRD52, ANLN, ANP32A, ANP32B, AP3S1, APBB1IP,
ARID1B, ARL2, ARL6IP6, ARPC2, ARPC4, ARSG, ASAH1, ASNS, ATG101, ATG12, ATG16L2, ATP13A3, ATP5PD, ATP6V0C, ATP8A1, ATPSCKMT, ATRNL1, BACC1, BANP, BCCIP, BCL11A, BCL2, BORA, BPTF, BRAT1,
BTF3, BZW2, C6orf62, CALM3, CALR, CBY1, CCDC85C, CCND2, CCNT2, CCT5, CD47, CD48, CDC40, CDIPT, CDK16, CDK2AP1, CDK6, CENPA, CENPE, CENPN, CENPP, CERS2, CFAP77, CFLAR, CGGBP1,
CHCHD7, CHD2, CHMP3, CKS2, CLIC1, CLK3, CLN8, CMC2, CNOT6, COPS5, COX20, CPEB2, CREB1, CREBZF, CSPP1, CTBP2, CUL2, CWC27, DAP3, DBF4, DBP, DCPS, DDHD1, DDIT3, DDIT4,
DDX3X, DDX3Y, DDX54, DDX6, DEDD2, DGAT2, DIAPH1, DLST, DNAJC14, DOHH, DOT1L, DPM1, DPP4, DPP9, DRC8, DUT, EED, EEF1D, EEF1G, EIF1AX, EIF2S2, EIF3B, EIF4ENIF1, EIF5, EIF5A,
ELK1, ELOVL6, ENO1, ERBIN, ERO1A, EWSR1, FAM20B, FAM227A, FAM53C, FANCI, FANCM, FASTKD4, FBXO3, FBXO33, FGF11, FKBP3, FLCN, FOS, FRAT1, FRAT2, FRMD6, FUS, FUT8, FZD7, GADD45A,
GALNT10, GAPVD1, GAS5, GATA1, GATAD1, GCLM, GET3, GFI1B, GIPC1, GIT2, GLRX5, GNB2, GNL3, GOLM1, GOLPH3, GPATCH2, GPBP1, GPR108, GPX1, GRB2, GRIPAP1, GRK2, GSE1, GTF2A1, H3C2,
HAP1, HAPSTR1, HCFC1, HDAC1, HDAC2, HDAC7, HDGF, HECTD1, HEXIM1, HIPK3, HMGB2, HNRNPA1, HNRNPLL, HNRNPU, HOXC9, HSP90AB1, HSPA8, HYAL2, HYAL3, HYI, IGF1R, ILK, INAVA, INO80D, INPP5F,
IP6K1, IQCH, IRS2, ITFG1, IVNS1ABP, JMY, JUNB, KCNN4, KCTD2, KDM6A, KDM6B, KEAP1, KLHL17, KMT2E, LARP1, LGALS9, LOC102288414, LPIN2, LRPPRC, LRRC41, LSG1, LUC7L2, LUC7L3, MADD, MALAT1,
MAP7D1, MAT2A, MAZ, MBLAC1, MBNL1, MBNL2, MBNL3, MBTD1, MED13L, MED14, MEIS1, MGAT2, MGRN1, MID1IP1, MIR142, MIR21, MLEC, MLST8, MOCS3, MPST, MROH8, MRPL46, MRPS11, MRPS27, MSL2,
MTERF3, MTMR14, MTMR3, MTTP, MUC13, MYB, MYL12A, MYL12B, MZT1, N4BP2, NAA16, NAA80, NDST2, NEAT1, NFATC3, NFE2, NFE2L2, NINL, NKIRAS1, NKTR, NMRAL1, NMRK1, NOCT, NOL8, NOP56,
NR3C1, NR6A1, NRBF2, NUCLEOLIN, OAZ1, OCRL, OGA, OGT, OSBPL8, OSTF1, PABPC1, PAFAH1B1, PAFAH1B3, PAXIP1, PBRM1, PCBP1, PDIK1L, PER2, PFN1, PGK1, PHF10, PHIP, PHKA2, PHKB, PHRF1,
PIK3R1, PIK3R3, PIP4K2B, PIP5K1C, PITPNC1, PKM, PKNOX1, PLAG1, PLCL2, PLXNA3, POLR1A, POLR1G, POLR2L, POR, PPAN, PPIA, PPP1CC, PPP1R10, PPP1R12A, PPP1R13L, PPP1R15B, PPP1R9B, PPP4R3A, PPT2, PQBP1,
PRKCI, PRMT2IP, PRPF38B, PRPF40A, PRRC2A, PRRT1, PSIP1, PSMA7, PTBP3, PTCD2, PTCD3, PTDSS1, PTEN, PTMA, PTOV1, PTPN7, PTPN9, PTPRVP, PYGO2, RAB28, RAB5IF, RACK1, RALY, RAN, RBBP6,
RBM3, RBM5, RC3H1, RCC2, RDX, REST, RHBDD3, RHOA, RITA1, RLIM, RMND5A, RNASEK, RNF139, RNF17, RNF44, RPL10, RPL10A, RPL13, RPL15, RPL19, RPL22, RPL27A, RPL31, RPL36A, RPL36AL,
RPL39, RPL4, RPL6, RPLP1, RPN2, RPS11, RPS17, RPS4X, RPS8, RPSA, RRP8, RUNX1, RUSC2, RYK, SAP18, SAT1, SCARNA13, SELENOH, SELENOW, SENP6, SEPTIN11, SEPTIN8, SETD1B, SETD2, SH3BGRL,
SIGMAR1, SIK3, SLC16A3, SLC16A6, SLC22A3, SLC25A21, SLC25A40, SLC26A1, SLC35E2A, SLC38A2, SLC3A2, SLC45A3, SLC7A5, SLTM, SMARCA4, SMC3, SNHG1, SNHG10, SNHG5, SNHG8, SNORA24, SNORA28, SNORA3A, SNORA62, SNORA69,
SNORA70, SNORA74A, SNORA81, SNORD110, SNORD12, SNORD19, SNORD2, SNORD22, SNORD32A, SNORD33, SNORD34, SNORD35A, SNORD38A, SNORD43, SNORD45B, SNORD45C, SNORD47, SNORD49A, SNORD49B, SNORD52, SNORD55, SNORD65, SNORD68, SNORD82, SNORD96A,
SNW1, SNX9, SOCS7, SOD2, SPATA17, SPEN, SREK1IP1, SRM, SRPK1, SRPK2, SRSF10, SRSF2, SRSF3, SRXN1, SS18L1, SSB, STC2, STEEP1, SUMO2, SYN1, SYVN1, TACC1, TADA3, TAF15, TAL1,
TARDBP, TBC1D17, TCERG1, TCP11, TCP11L2, TCTA, TDRD3, TDRP, TENT4A, TGFB1, THEM6, THRAP3, THUMPD3, TIGD5, TIMELESS, TIMM17B, TJP3, TLK2, TMED7, TMEM198B, TMEM260, TMEM97, TOMM20, TRAF7, TRIB2,
TRIP10, TRIR, TRMT10A, TSC22D2, TSPAN4, TST, TUBB, TXNIP, UBA1, UBE2A, UBE2B, UBE2D2, UBE2E3, UBE2W, UBP1, UBTF, UCHL3, UCK2, UNC13D, UQCRH, UQCRQ, UROS, USP15, USP4, USPL1,
UTP18, UTY, VAMP5, VAMP8, VARS1, VEGFA, WASF1, WASF2, WASL, WTAP, XYLT1, YBX1, ZBTB1, ZBTB25, ZC3H4, ZEB2, ZFAND3, ZFP36L1, ZFP36L2, ZFX, ZNF148, ZNF205, ZNF207, ZNF219, ZNF526,
ZNF585A, ZNF703, ZSCAN10, ZWILCH
